# flexural organ

Organism: Danio rerio
Source: ZFIN single-gene phenotypes, by affected structure or process
Aspect: zebrafish anatomy

Is a portion of tissue that is the most anterior portion of the notochord. The flexural organ secretes Reissner's fiber-related proteins, including F-spondin early in development.

Genes whose perturbation gives this phenotype (1):
- sspo (SCO-spondin): (increased amount) sspo<dmh4/+> ZDB-PUB-200511-1; (increased amount) sspo<dmh4/dmh4> ZDB-PUB-200511-1

Identifier: ZFA:0007071
Parent terms: is a anatomical entity; is a portion of tissue; part of floor plate
